Organism: Caenorhabditis elegans
Source: WormBase phenotype annotations

Genes whose perturbation gives this phenotype (7):
- egg-3 (Protein tyrosine phosphatase-like protein egg-3): (RNAi) WBPaper00031014
- perm-2 (uncharacterized protein): (RNAi) WBPaper00064761
- fasn-1 (Fatty acid synthase): (allele) WBPaper00059615
- seip-1 (Seipin): (allele) WBPaper00060122
- piga-1 (PIGA GPI anchor biosynthesis domain-containing protein): (allele) WBPaper00040722
- ribo-1 (Dolichyl-diphosphooligosaccharide--protein glycosyltransferase subunit 1): (RNAi) WBPaper00042421
- perm-4 (PERMeable eggshell): (RNAi) WBPaper00064761

Further genes annotated to more specific terms (150):
dgtr-1, puf-3, rplp-0, C14B9.15, syx-4, memi-3, pod-2, vha-12, nud-1, cbd-1, apc-1, wee-1.3, snap-1, imb-3, C07H6.10, rack-1, gna-2, rme-2, rpt-5, fars-1, vha-4, B0280.17, emb-11, mek-2, sds-22,
ostb-1, perm-3, R186.3, emb-20, K10D2.5, rab-1, rps-16, atp-3, gfat-1, csg-8, ifet-1, C49A9.9, trpp-3, puf-11, emb-19, cgh-1, gld-2, csg-1, Y51A2A.4, cpg-1, let-711, oops-1, vha-10, pars-1, cyp-31A5,
pab-1, rab-11.1, F38A1.8, cdc-42, arf-1, perm-1, cpg-2, pgm-3, dhc-3, cct-5, mig-22, gfat-2, vha-14, fzy-1, spcs-3, ctps-1, apc-2, ZK686.3, ucr-11, C47G2.3, rpn-3, rpn-7, emb-30, trcs-1, fdps-1,
vha-17, npp-20, emc-2, ptc-1, algn-2, lin-45, sqt-1, egg-6, vha-19, E02H9.3, erfa-1, cogc-4, F49C12.12, C36A4.4, vha-11, ostd-1, rab-6.1, R186.8, chs-1, hmgs-1, emb-27, perm-5, cdk-1, T01C3.11, Y51H7C.41,
sec-24.2, ptr-2, vps-4, hsp-4, lpin-1, tfg-1, K06H7.1, emb-8, ify-1, snr-7, cct-2, H06I04.9, rpl-30, rsl-24D1, atad-3, linc-135, ggtb-1, csg-3, rpt-2, agef-1, eif-3.C, sep-1, ran-1, cyk-3, ccf-1,
atx-2, sec-16A.1, snr-1, plk-1, rpl-10a, hmgr-1, cyp-31A2, csg-6, emb-1, syx-5, emb-12, dad-1, smgl-1, sqv-4, eef-2, rps-27A, arp-11, stt-3, ykt-6, rmd-1, F45G2.8, pod-1, czw-1, cta-3, eif-3.I

Phenotype: eggshell formation variant
Embryos exhibit variations in the processes that lead to the construction of the eggshell, a protective structure that minimizes water loss whilst allowing gas exchanges essential for embryonic respiration, compared to controls
Identifier: WBPhenotype:0002075
Parent terms: is a osmotic integrity variant; is a cell secretion variant
Child terms with annotated genes: egg integrity defective early emb (152); cortical granule exocytosis variant (8)
